Enhanced Cued Conditioning Behavior MP:0009455
Mus musculus, Enrichr library MGI Mammalian Phenotype Level 4 2024

Set type: genes associated with a phenotype
Resource: http://www.informatics.jax.org/

Genes (27):
Arid1b, Btbd9, Cacna1c, Caskin1, Cdh2, Comt, Cul4a, Cyfip1, Dtnbp1, Emd, Gabra2, Gabra5, Kctd12, Lrrtm1, Nsg2, Nufip1, Pald1, Shank3, Sla2, Slitrk4, Spire1, St6gal2, Tasor, Tent5a, Tmem132e,
Tulp4, Ubqln4
